# REST (RE1 silencing transcription factor)

Organism: Homo sapiens
Source: ChEA3 tissue library, innate immunity
Content: genes co-expressed with the factor in samples of this tissue

Co-expressed genes (299):
TRAPPC8, ROCK1, ATG2B, PIK3C2A, RANBP2, ASXL2, NUFIP2, BIRC6, TAOK3, WAPL, DGKH, ZNF24, BLTP3B, TOPORS, ESCO1, SCAF11, ZNF621, LPP, ZNF37A, PIK3C3, GPR75, DPP8, SMG1, HOOK3, GABPA,
UGGT1, TRIP11, SP1, CDK13, ZNF528, KPNA6, CDK12, PPP6R3, ZFC3H1, INTS6, LCOR, PRPF40A, AL109923.1, PRKD3, AQR, TRPM7, USP34, CEP350, RIF1, USF3, USP37, EFCAB14, INO80D, GAPVD1, CLOCK,
SPEN, HIPK3, TUT7, RNF6, ZNF518A, ITSN2, PPP4R3B, UHMK1, SLC12A6, GPBP1L1, KDM5A, MYSM1, PIKFYVE, AFTPH, MTDH, RNPC3, ARFGEF2, G3BP1, NUP50, ATP11B, TBC1D5, N4BP2L2, UTRN, SEPSECS, LNPEP,
RASA2, PRP4K, ACAP2, NIN, SMG1P1, FRYL, VPS13B, CHD9, USO1, TRIP12, DOCK5, PPP1R12A, NIPBL, WDR36, EDEM3, MIS18BP1, PRKAA1, ATM, VAMP7, EP300, ZNF808, ZNF782, MBNL1, PALB2, ANKRD17,
OSBPL8, TMEM168, KMT2C, POLK, FBXL3, CNOT1, NCBP1, RAPGEF6, TOR1AIP2, PRR14L, TRIM33, IQGAP1, CBL, BRCC3, ZNF841, UBE4A, CEP192, PPIP5K2, MED13, PPIP5K1, ZNF236, CBLL1, DUXAP9, UBR2, OTUD4,
SLK, PDS5A, MAP3K2, RP11-449H3.3, GPATCH8, ACSL4, SPTLC1, EFR3A, DIDO1, VPS13C, PLEKHA1, CCNT1, UEVLD, ADAM10, UBXN4, TIGD1, HIVEP1, CCDC66, GCC2, PHACTR2, SRP72, CHM, DICER1, PIAS1, NCR3LG1,
BAG4, ARFGEF1, MED12, MON2, HIVEP3, AKAP10, RPS6KA3, CPSF2, KCNQ5, ADAM17, PHC3, SDAD1, ACTR3, UBR1, NEMF, WASHC4, SYNJ1, MTRNR2L12, POLR2J3, TMEM39A, ZNF587, CDK8, PTER, TMX2P1, PAPOLA,
ATP9B, B4GALNT2, SOS2, TRAPPC10, SETX, PER2, PBRM1, TAS2R18P, SLC60A2, ZNF616, STRN, SLC5A3, CNOT6L, RC3H1, WDR5B, SPDYE16, SRCAP, CASS4, NCOA3, EFCAB13, MED1, DDX20, USP53, MED21, TACC1,
MED23, HYCC2, THUMPD1, CCDC91, TMF1, LTN1, RLIM, NFAT5, INIP, U2SURP, MPV17L, SUPT20H, ASAP1, PRRC2C, GNL3L, VHL, RNF169, AP3M1, RPL32P3, AVL9, SLC10A7, WNK1, RNF111, LMBRD2, NR3C1,
SNX13, UBE2W, PPARGC1B, AMMECR1, NFATC3, MOB1A, AHNAK, HHLA2, TRAPPC11, CLINT1, TMEM161B, LCORL, MYCBP2, PTEN, GPATCH2L, GALNT1, WAC, CEP295, IGSF10, AP5M1, SLC25A40, STAM2, DIS3, LGALS8, ZNF100,
KMT2D, ZNF281, RP11-568G11.4, RP11-144O23.22, FOXO1, BRPF1, DIAPH2, ZBTB14, HECTD1, PUS7L, TRAM1, ARK2N, DNAJC13, LRIF1, PDE12, ATP11A, MCTP2, RTTN, XPO4, TPP2, EIF2S3, KCNJ13, GTF2IP12, TMEM33, BMS1P1,
EVI5, RBM27, SCAF8, LPCAT2, AP000769.1, RBM26, RP11-477E3.2, RFLNB, BMS1P2, SUZ12P1, ELF1, PGM2, NDUFS1, CRYBG3, MAPK6P3, SLC30A6, RP11-1070B7.3, GATAD1, ATAD2B, DMXL1, SEC31A, PCDHGC5, MBP, ZNF609
